# glycine N-methyltransferase activity (GO:0017174)

Organism: Homo sapiens
Source: miEAA, GO Annotations indirect mature

microRNAs (1):
- hsa-miR-335-5p
